# aminoglycoside-induced deafness

Organism: Danio rerio
Source: Alliance of Genome Resources disease annotations
Evidence codes: IEA electronic annotation

A drug-induced hearing loss characterized by hearing loss induced by therapeutic doses of aminoglycoside antibiotics that has material basis in mutation in the mitochondrial genes MTRNR1 or MTCO1 in combination with homozygous mutation in TRMU on chromosome 22q13.31.

Associated genes (1):
- trmu (tRNA 5-methylaminomethyl-2-thiouridylate methyltransferase): implicated via orthology, IEA based on TRMU (Hsa)

Identifier: DOID:0111734
Synonyms: streptomycin-induced deafness; streptomycin ototoxicity
Parent terms: is a drug-induced hearing loss; is a sensorineural hearing loss
